Gene group: Mitogen-activated protein kinase kinase kinase kinases (MAP4K)
Species: Homo sapiens
Database: HGNC gene groups
Description: Mitogen-activated protein kinase kinase kinase kinase (MAP4K) is a family of proteins involved in cellular signal transduction.
Identifier: HGNC group 655
Parent terms: subgroup of Mitogen-activated protein kinase cascade; subgroup of Germinal centre like kinase family
Child terms with annotated genes: MAP4K family (GCK-IV subfamily) (MAP4K) (4); MAP4K family (GCK-I subfamily) (MAP4K) (4)

MAP4K family (GCK-IV subfamily) (MAP4K) (4):
MINK1, MAP4K4, NRK, TNIK

MAP4K family (GCK-I subfamily) (MAP4K) (4):
- MAP4K1 (mitogen-activated protein kinase kinase kinase kinase 1)
- MAP4K2 (mitogen-activated protein kinase kinase kinase kinase 2)
- MAP4K3 (mitogen-activated protein kinase kinase kinase kinase 3)
- MAP4K5 (mitogen-activated protein kinase kinase kinase kinase 5)
